Transcription factor: ZKSCAN5 (zinc finger with KRAB and SCAN domains 5)
Species: Homo sapiens
Database: ChEA3 tissue library, urinary
Content: genes co-expressed with the factor in samples of this tissue

Co-expressed genes (300):
CENPL, NOM1, EXOSC2, CPSF2, NEU3, SKA1, CHEK2, QTRT2, METTL2A, TBC1D31, WDR76, ARHGEF39, NUP35, SNIP1, ESCO2, ZRANB3, SUV39H2, MTBP, CEP97, ZNF530, UMPS, AUNIP, ZNF584, WDR12, CFAP263,
COA7, SF3B3, ZSCAN25, AIRIM, ZFP64, SGO2, GINS1, THAP5, ZNF714, RFT1, POLR2D, DBF4B, SMYD4, CHEK1, NEK2, ZNF425, SLC30A6, NUP43, SPC24, ZSCAN12, HAUS3, IFT56, GDPD1, SCO1, THOC5,
RBM28, TEFM, DFFA, ZNF620, RRP15, MCM8, LSM11, CEP57L1, FAAP24, FERRY3, METTL16, TEX10, ACVR2B, DNAJC24, DDX52, RAD1, GTPBP10, NUP42, GSTCD, CEP76, RAD51C, ZNF215, LRRC37A9P, HYLS1, PIP5KL1,
BMPR1A, GINS4, TRIM59, TUBD1, C12orf43, ECT2, ZNF639, UTP6, WDR62, TXLNA, FCF1, SMU1, EARS2, PIF1, TRIM65, S100PBP, MTPAP, CCDC163, KIF18B, CENPK, ZNF724, LINC02210, RPGRIP1L, PTCD1, SEMA4F,
DCAF16, ZNF786, MPHOSPH9, RABEPK, POLR1G, UTP15, PAXIP1, DTD2, KIF18A, TTF2, RP11-345J4.5, LSM8, GMPS, FANCD2, RPUSD4, DDX18, XRCC2, ZNF850, NUDT19, ZNF619, NOA1, ZNF169, ZNF8, ISG20L2, KNOP1,
HAUS8, CTD-2547L16.3, FKBP14, NUP50, NAA25, PSPH, RPL7L1, ELP2, E2F6, PDCD6IPP2, DDIAS, IPO9, OGFOD1, ELP4, TMEM170A, KCNJ14, SUPV3L1, PROSER3, ZBTB3, VMA21, ZNF589, ZNF461, CENPI, IBA57, ME2,
GTF2H3, TUBGCP4, ORC6, E2F2, XPO1, DDX55, ZNF716, RRP12, POMK, SDE2, G3BP1, TCEANC2, PLD6, PUS1, KBTBD6, ZNF567, IRGQ, FBXO22, ZNF230, RRP8, TONSL, NOL9, LA16C-431H6.6, SRRD, CLCC1,
DMC1, PDE12, ORC2, ZSCAN29, G2E3, MRPL30, CCDC142, UCK2, PGAM5, MTX3, MEIOC, NME6, ZNF829, CENPP, PSMG4, CRCP, AOC2, CCDC138, ZNF329, EMC3-AS1, HNRNPA1P26, MSS51, SNRPD1, FSAF1, AEN,
ATP6V0A2, GPR63, TLCD3B, CCP110, ZNF483, CEP78, FUT1, CHRNA5, SENP5, CHRNA3, MRPS16, QRSL1, ZNF16, DFFB, ZGRF1, HARBI1, UBXN2A, BUB3, GNG4, LRRC58, SGTB, CNBD2, C19orf47, ZNF283, ZNF234,
ZNF70, CA14, DBR1, C17orf75, SPATA21, NLE1, RNFT2, SEC22C, PTBP2, FRMD5, FAM216A, STEEP1, ZNF391, ZNF557, GNAI3, CYP3A43, PRR3, STIL, RPL14P1, GPRASP3, MAPKAPK5, MDS2, PTGES3L, ZFAND4, BCAS4,
SEC23A, MOCS3, ANGEL2, ABC7-42404400C24.1, EIF4E, POLR3A, ATG12, NT5DC3, ESCO1, VKORC1L1, RP11-552F3.12, AFG2A, RP11-849F2.7, CWF19L1, DNAAF10, KIF14, UTP25, DPF2, SLC35D4, SPRED3, COG2, SPRTN, CSTF1, ZNF20, PANO1,
MSH6, ZNF90P3, WDR55, MORN3, ABHD17AP3, TYW5, HMGB1P8, CCDC150, RNF41, GTF2H2, HELLS, SLC60A2, MATR3, LRRC34, ATCAY, ZNF707, METTL2B, MRPS23, PHLPP2, AC074019.2, FAM227A, NRDE2, GAREM2, NKAP, TMEM217
